# scrm-1

Organism: Caenorhabditis elegans
Source: WormEnrichr library PPI Hubs BioGRID 2018
Set type: interaction partners of the named gene

Genes (18):
T21B6.3 lbp-6 vab-3 ascc-1 daf-4 pqn-71 scrm-6 crim-1 pbs-7 cri-3 daf-3 abu-14 unc-52 vet-6 arrd-8 nhr-111 ima-3 apc-11
